negative regulation of autophagy
Homo sapiens, Gene Ontology annotations

Any process that stops, prevents, or reduces the frequency, rate or extent of autophagy. Autophagy is the process in which cells digest parts of their own cytoplasm.

Identifier: GO:0010507
Parent terms: is a negative regulation of catabolic process; is a regulation of autophagy
Regulates: negatively regulates autophagy
Child terms with annotated genes: negative regulation of macroautophagy (31); negative regulation of autophagy of mitochondrion (9); negative regulation of chaperone-mediated autophagy (3)
Aspect: biological process
Evidence codes: IBA biological aspect of ancestor; IDA direct assay; IEA electronic annotation; IMP mutant phenotype; IPI physical interaction; ISS sequence or structural similarity; NAS non-traceable author statement; TAS traceable author statement

Genes annotated directly (49):
- CPTP (ceramide-1-phosphate transfer protein): involved in, IMP PMID:29164996
- WASHC1 (WASH complex subunit 1): involved in, ISS
- HGF (hepatocyte growth factor): involved in, NAS (occurs in cardiac myoblast) PMID:24743740
- TRIM25 (tripartite motif containing 25): involved in, IDA PMID:40542578
- MLST8 (MTOR associated protein MLST8): involved in, NAS PMID:28283069
- RUBCN (rubicon autophagy regulator): involved in, IMP PMID:19270696
- MET (MET proto-oncogene, receptor tyrosine kinase): involved in, NAS (occurs in cardiac myoblast) PMID:24743740
- RRAGA (Ras related GTP binding A): involved in, IMP PMID:25936802; IBA; IEA
- GOLGA2 (golgin A2): acts upstream of, IMP PMID:22735382
- RPTOR (regulatory associated protein of MTOR complex 1): involved in, NAS PMID:28283069; IDA (part of cellular response to nutrient levels) PMID:32561715
- MAGEA6 (MAGE family member A6): involved in, IDA PMID:31267705
- TRIM27 (tripartite motif containing 27): involved in, IDA PMID:35670107
- TAB3 (TGF-beta activated kinase 1 (MAP3K7) binding protein 3): involved in, TAS PMID:21976705; IEA
- BCL2L1 (BCL2 like 1): involved in, TAS (has input BECN1) PMID:18309324
- STK38L (serine/threonine kinase 38 like): involved in, IDA PMID:35670107
- FOXK2 (forkhead box K2): involved in, ISS; IEA
- TBC1D14 (TBC1 domain family member 14): involved in, IMP PMID:22613832
- SLC7A5 (solute carrier family 7 member 5): involved in, IEA
- AKT1 (AKT serine/threonine kinase 1): involved in, IMP PMID:18387192
- LEP (leptin): involved in, IDA PMID:25060689; IEA
- TREM2 (triggering receptor expressed on myeloid cells 2): involved in, ISS (occurs in microglial cell); ISS (occurs in bone marrow macrophage); IEA
- NUPR1 (nuclear protein 1, transcriptional regulator): involved in, IMP PMID:20181828; ISS; IEA
- WNK1 (WNK lysine deficient protein kinase 1): involved in, IMP PMID:27911840
- EIF4G2 (eukaryotic translation initiation factor 4 gamma 2): involved in, IMP PMID:18426977
- KLHL22 (kelch like family member 22): involved in, IMP PMID:29769719
- MCL1 (MCL1 apoptosis regulator, BCL2 family member): involved in, IMP PMID:24113155
- LEPR (leptin receptor): involved in, IDA PMID:25060689
- FOXK1 (forkhead box K1): involved in, IDA PMID:25402684
- BCL2 (BCL2 apoptosis regulator): involved in, TAS (has input BECN1) PMID:18309324; IDA PMID:21358617; IEA
- MAGEA3 (MAGE family member A3): involved in, IDA PMID:31267705
- KDM4A (lysine demethylase 4A): involved in, IMP PMID:25660547
- EIF4G1 (eukaryotic translation initiation factor 4 gamma 1): involved in, IMP PMID:18426977
- ERFE (erythroferrone): involved in, ISS; IEA
- MIR199A1 (microRNA 199a-1): involved in, ISS (occurs in cardiac muscle cell)
- DAP (death associated protein): involved in, IMP PMID:20537536; IBA
- TAB2 (TGF-beta activated kinase 1 (MAP3K7) binding protein 2): involved in, TAS PMID:21976705; IEA
- SIRT2 (sirtuin 2): involved in, IMP PMID:20543840
- ZKSCAN3 (zinc finger with KRAB and SCAN domains 3): involved in, IMP PMID:23434374
- MTOR (mechanistic target of rapamycin kinase): involved in, IMP PMID:22424946; IDA PMID:22576015; NAS PMID:28283069; IDA PMID:30704899; 3 more
- IL10RA (interleukin 10 receptor subunit alpha): involved in, IDA PMID:26962683
- STAT3 (signal transducer and activator of transcription 3): involved in, IDA PMID:26962683
- EP300 (EP300 lysine acetyltransferase): involved in, IDA (part of cellular response to nutrient levels; part of positive regulation of TORC1 signaling) PMID:32561715
- MTMR9 (myotubularin related protein 9): involved in, IPI with MTMR8 PMID:22647598; IBA
- BMF (Bcl2 modifying factor): involved in, IDA PMID:23629966; IBA
- VHL (von Hippel-Lindau tumor suppressor): involved in, IDA PMID:30902965
- GATA4 (GATA binding protein 4): involved in, IEA
- PTPN22 (protein tyrosine phosphatase non-receptor type 22): involved in, IMP (occurs in monocyte; has input MAP1LC3B; has input ATG7; has input SQSTM1) PMID:23991106
- MTMR8 (myotubularin related protein 8): involved in, IPI with MTMR9 PMID:22647598
- IL10 (interleukin 10): involved in, IDA PMID:26962683

Genes annotated directly: involved in, IBA (7):
DAPL1, Q56UQ5, RRAGB, RRAGC, RRAGD, TPT1, TPT1P8

Shown not to apply (2):
- EIF4E (eukaryotic translation initiation factor 4E): involved in, IMP PMID:18426977
- EIF4G3 (eukaryotic translation initiation factor 4 gamma 3): involved in, IMP PMID:18426977

Complexes and other annotated entities (1):
- mTORC1 complex: involved in, NAS PMID:28283069

Further genes annotated to more specific terms (30):
SCFD1 FEZ2 VPS13C TMEM39A UBQLN4 SEC22B QSOX1 CTSA SNCA TSPO FEZ1 SNRNP70 LYPLA1 HTRA2 EGFR TSC1 RBX1 HDAC6 MTM1 PIK3CA TSC2 USP36 SMCR8 CLEC16A LRRK2
PINK1 FBXL4 PPTC7 USP30 PHF23
